# ischaemia

Organism: Homo sapiens
Source: Harmonizome dataset GeneRIF Biological Term Annotations
Set type: biological term
Association: gene-biological term associations from literature-supported statements describing functions of genes
Measurement: association by literature curation

A hypoperfusion of the BLOOD through an organ or tissue caused by a PATHOLOGIC CONSTRICTION or obstruction of its BLOOD VESSELS, or an absence of BLOOD CIRCULATION. (Experimental Factor Ontology, EFO_0000556)

Genes (29):
FAS, EDN1, HMOX1, TNNT2, LIF, HSPA1B, CCL2, MIR126, CXCL12, AMPD1, TNNT1, HCRT, ADORA1, NOX4, STAT1, TP53, ADIPOQ, EGR1, NOS3, EPAS1, F2, PPP1R15A, SLC40A1, HIF1A, NPPB,
GRK2, FASLG, NEWENTRY, PAPPA
